WAY-298109
Homo sapiens, Probes & Drugs

Targets (7):
- CASP3 (caspase 3): biochemical pActivity 4.02
- LMNA (lamin A/C): biochemical pActivity 5.2
- ALDH1A1 (aldehyde dehydrogenase 1 family member A1): biochemical pActivity 4.55
- TDP1 (tyrosyl-DNA phosphodiesterase 1): biochemical pActivity 4.1
- IMPA1 (inositol monophosphatase 1): biochemical pActivity 7.3
- SENP6 (SUMO specific peptidase 6): biochemical pActivity 4.81
- SENP8 (SUMO peptidase family member, NEDD8 specific): biochemical pActivity 4.8
